Gene list: agonistic
Species: Homo sapiens
Database: Harmonizome dataset GeneRIF Biological Term Annotations
Set type: biological term
Association: gene-biological term associations from literature-supported statements describing functions of genes
Measurement: association by literature curation

Genes (32):
- CFLAR (CASP8 and FADD like apoptosis regulator)
- AGRP (agouti related neuropeptide)
- ESR1 (estrogen receptor 1)
- CCL15 (C-C motif chemokine ligand 15)
- SH2D1A (SH2 domain containing 1A)
- NR3C1 (nuclear receptor subfamily 3 group C member 1)
- CCR3 (C-C motif chemokine receptor 3)
- TNFSF10 (TNF superfamily member 10)
- MC4R (melanocortin 4 receptor)
- PPARG (peroxisome proliferator activated receptor gamma)
- HTR1B (5-hydroxytryptamine receptor 1B)
- FAS (Fas cell surface death receptor)
- TNFRSF9 (TNF receptor superfamily member 9)
- RXRA (retinoid X receptor alpha)
- CCR1 (C-C motif chemokine receptor 1)
- TGFB1 (transforming growth factor beta 1)
- AGTR1 (angiotensin II receptor type 1)
- HGF (hepatocyte growth factor)
- BMP15 (bone morphogenetic protein 15)
- TRPV1 (transient receptor potential cation channel subfamily V member 1)
- TNFRSF10A (TNF receptor superfamily member 10a)
- MC3R (melanocortin 3 receptor)
- MET (MET proto-oncogene, receptor tyrosine kinase)
- FURIN (furin, paired basic amino acid cleaving enzyme)
- SLAMF1 (signaling lymphocytic activation molecule family member 1)
- AR (androgen receptor)
- RIPK1 (receptor interacting serine/threonine kinase 1)
- ADORA3 (adenosine A3 receptor)
- P2RX3 (purinergic receptor P2X 3)
- GDF9 (growth differentiation factor 9)
- CXCL10 (C-X-C motif chemokine ligand 10)
- TNFRSF10B (TNF receptor superfamily member 10b)
